primary autosomal recessive microcephaly 5
Rattus norvegicus, Rat Genome Database disease ontology annotations

A primary autosomal recessive microcephaly that has material basis in homozygous or compound heterozygous mutation in the ASPM gene on chromosome 1q31.

Identifier: DOID:0070280
Synonyms: MCPH5
Parent terms: is a autosomal recessive primary microcephaly
Evidence codes: ISO sequence orthology

Genes annotated directly (2):
- Mfsd8 (major facilitator superfamily domain containing 8): ISO from ClinVar PMID:25741868
- Aspm (assembly factor for spindle microtubules): ISO from CTD; ISO from OMIM; ISO from ClinVar PMID:11067780; 1 more | susceptibility, ISO PMID:16141009 | treatment, ISO PMID:20823249
